# endothelin receptor activity

Organism: Bos taurus
Source: Gene Ontology annotations
Aspect: molecular function
Evidence codes: IBA biological aspect of ancestor; IEA electronic annotation; ISS sequence or structural similarity

Combining with endothelin and transmitting the signal across the membrane by activating an associated G-protein; promotes the exchange of GDP for GTP on the alpha subunit of a heterotrimeric G-protein complex.

Genes annotated directly (2):
- EDNRA (endothelin receptor type A): enables, IEA; IBA
- EDNRB (endothelin receptor type B): enables, IEA; ISS; IBA

Identifier: GO:0004962
Parent terms: is a G protein-coupled peptide receptor activity
